HOXA6 (homeobox A6) (part 1 of 2)
Homo sapiens, GTRD 20.06

Method: at least one ChIP-seq meta-cluster of the factor in the promoter, -1000 to +100 bp from the transcription start site

Bound genes (6289):
A1CF, A2M-AS1, AAAS, AAMDC, AAMP, AANAT, AAR2, AARS2, AARSD1, AASDH, AASS, AATF, ABCA11P, ABCA17P, ABCA7, ABCB10, ABCB8, ABCB9, ABCC10, ABCC3, ABCC5, ABCE1, ABCF1, ABCF2, ABCG2,
ABHD1, ABHD10, ABHD13, ABHD16A, ABHD17B, ABHD17C, ABHD2, ABHD5, ABHD8, ABITRAM, ABLIM1, ABLIM2, ABR, ABRAXAS2, ABT1, AC002310.2, AC002310.4, AC002470.1, AC004771.4, AC004803.1, AC004895.1, AC004908.2, AC005280.1, AC005523.1, AC005540.1,
AC005696.1, AC005759.1, AC005786.2, AC006581.2, AC007029.1, AC007834.1, AC007881.3, AC007950.2, AC008572.1, AC008735.2, AC008738.1, AC008763.1, AC008897.2, AC009041.1, AC009097.4, AC009127.1, AC009133.2, AC009163.7, AC009812.1, AC010319.3, AC010327.5, AC010336.1, AC010487.3, AC010976.1, AC010997.5,
AC011498.1, AC011601.1, AC011747.2, AC012306.2, AC012313.7, AC012313.9, AC012358.3, AC012363.1, AC012368.2, AC012615.1, AC012676.3, AC013565.3, AC015795.1, AC016257.1, AC020765.2, AC020891.1, AC020922.4, AC022098.4, AC022364.1, AC022509.3, AC022509.4, AC023302.1, AC023794.6, AC024651.2, AC025262.1,
AC026191.1, AC026740.1, AC027307.1, AC027449.1, AC027763.2, AC067930.1, AC068205.2, AC068389.2, AC068790.6, AC069148.1, AC069185.1, AC069213.1, AC073314.1, AC073957.1, AC074032.1, AC074050.2, AC078909.1, AC079305.3, AC079447.1, AC079949.1, AC079949.2, AC083843.2, AC083880.1, AC084018.1, AC084018.2,
AC084125.1, AC087239.1, AC090527.3, AC090607.5, AC090844.2, AC091212.1, AC092171.4, AC092675.1, AC092720.1, AC092807.3, AC093512.1, AC093620.1, AC093904.1, AC098614.1, AC099343.2, AC100793.2, AC100835.1, AC103724.3, AC104534.1, AC110769.2, AC114803.1, AC116021.1, AC117394.2, AC118553.1, AC119427.1,
AC126696.1, AC127002.2, AC127029.2, AC131212.1, AC132872.1, AC132872.2, AC133550.3, AC133552.5, AC134772.1, AC135048.3, AC135050.5, AC135178.4, AC137590.2, AC138207.4, AC142472.1, AC144836.1, AC145124.1, AC145285.3, AC145285.6, AC231533.1, AC243571.2, AC245052.1, ACAA1, ACACA, ACAD10,
ACAD8, ACADSB, ACAP2, ACAT2, ACBD3, ACBD4, ACBD5, ACBD7, ACD, ACIN1, ACLY, ACO1, ACOT8, ACOX3, ACOXL, ACP1, ACP2, ACP3, ACSL1, ACSL3, ACSS2, ACTB, ACTL6A, ACTMAP, ACTN1,
ACTN1-DT, ACTN3, ACTN4, ACTR10, ACTR2, ACTR3, ACTR8, ACVR1, ACVR1B, ACY3, ACYP1, ACYP2, AD000671.3, ADA, ADAM11, ADAM15, ADAM17, ADAM22, ADAM9, ADAMTSL5, ADAP1, ADAP2, ADARB1, ADAT1, ADCY6,
ADCY7, ADD1, ADD3, ADGRE2, ADGRE5, ADGRG1, ADK, ADNP, ADNP2, ADO, ADPGK, ADPRHL1, ADSL, ADSS1, AEN, AF111167.1, AF129075.2, AFG1L, AFMID, AFTPH, AGAP2-AS1, AGBL5, AGBL5-AS1, AGFG1, AGK,
AGK-DT, AGL, AGMO, AGO1, AGPAT1, AGPAT3, AGPAT4, AGPAT5, AGTRAP, AHCY, AHCYL1, AHDC1, AHI1, AHI1-DT, AHNAK, AHSA1, AHSA2P, AIFM1, AIP, AIRIM, AJUBA, AK1, AK2, AK4, AKAP1,
AKAP13, AKAP2, AKAP3, AKAP8, AKAP8L, AKAP9, AKIRIN1, AKR1A1, AKR1E2, AKT2, AKTIP, AL008635.1, AL020997.2, AL021578.1, AL021878.2, AL022313.2, AL022318.1, AL023803.3, AL023806.1, AL031665.2, AL033384.1, AL033528.2, AL034428.1, AL034548.1, AL035420.3,
AL080276.2, AL109811.4, AL109976.1, AL118558.3, AL121761.1, AL121790.2, AL136131.2, AL136172.1, AL136301.1, AL138762.1, AL138831.2, AL138966.2, AL139035.1, AL139288.1, AL139424.1, AL158152.2, AL158835.2, AL160291.1, AL161937.1, AL162171.1, AL162591.2, AL352984.1, AL353771.1, AL353801.3, AL354707.1,
AL355472.2, AL356019.1, AL356441.1, AL358472.4, AL359258.2, AL359397.1, AL359878.1, AL360182.2, AL365356.4, AL445490.1, AL449423.1, AL450344.3, AL512604.3, AL513320.1, AL590787.1, AL592071.1, AL596094.1, AL627171.1, AL691403.2, AL731577.2, AL732292.2, ALDH18A1, ALDH1A2, ALDH1A3, ALDH1B1,
ALDH3A1, ALDH4A1, ALDH6A1, ALDH7A1, ALDOA, ALDOC, ALG1, ALG10, ALG11, ALG14, ALG5, ALG9, ALKBH2, ALKBH3, ALKBH6, ALKBH7, ALOX12B, AMBRA1, AMFR, AMMECR1L, AMN, AMOTL2, AMPD3, ANAPC1, ANAPC10,
ANAPC16, ANAPC2, ANGPTL6, ANKDD1A, ANKEF1, ANKFY1, ANKHD1, ANKHD1-DT, ANKHD1-EIF4EBP3, ANKIB1, ANKMY2, ANKRA2, ANKRD11, ANKRD11-AS2, ANKRD13A, ANKRD16, ANKRD23, ANKRD24, ANKRD27, ANKRD29, ANKRD34A, ANKRD36, ANKRD37, ANKRD39, ANKRD49,
ANKRD50, ANKRD54, ANKRD55-AS1, ANKS1A, ANKZF1, ANO10, ANO8, ANP32B, ANP32E, ANXA11, ANXA3, AOAH, AP000347.2, AP000350.5, AP000431.2, AP000640.1, AP000936.1, AP001062.2, AP001267.1, AP001269.4, AP001363.2, AP001412.1, AP001437.1, AP003068.1, AP003419.2,
AP003419.3, AP005137.2, AP005329.3, AP1B1, AP1G2, AP1S3, AP2A1, AP2B1, AP2M1, AP2S1, AP3M2, AP3S1, AP3S2, AP4M1, AP5S1, APBB3, APC, APLF, APOBEC3D, APOD, APOLD1, APPL1, APPL2, AQR, ARAF,
ARB2A, AREG, AREL1, ARF4, ARFGEF2, ARFIP1, ARFIP2, ARG2, ARHGAP11A, ARHGAP19, ARHGAP19-SLIT1, ARHGAP26, ARHGAP28, ARHGAP29-AS1, ARHGAP32, ARHGAP4, ARHGAP45, ARHGAP5, ARHGDIG, ARHGEF10, ARHGEF12, ARHGEF28, ARHGEF37, ARHGEF38, ARHGEF9,
ARID1B, ARID3A, ARID3B, ARID4B, ARIH1, ARL13B, ARL14EP, ARL17B, ARL2BP, ARL4A, ARL6, ARL6IP4, ARL6IP6, ARMC1, ARMC10, ARMC2, ARMC6, ARMC8, ARMC9, ARMCX5, ARMCX5-GPRASP2, ARMH1, ARMH3, ARPC3, ARPC4,
ARPC4-TTLL3, ARPC5L, ARPP19, ARRB2, ARRDC1, ARRDC3, ARRDC4, ARV1, ARVCF, ASAH2B, ASB1, ASB13, ASB16-AS1, ASB6, ASB8, ASCC1, ASF1A, ASH1L, ASIC1, ASNS, ASNSD1, ASPH, ASPM, ASXL1, ASXL2,
ATAD2B, ATAD3A, ATAD3B, ATAT1, ATF1, ATF2, ATF5, ATF6B, ATF7, ATF7-NPFF, ATF7IP, ATF7IP2, ATG10, ATG12, ATG13, ATG14, ATG4A, ATG4B, ATG4C, ATG5, ATG7, ATG9A, ATL2, ATN1, ATOSA,
ATP10B, ATP11A, ATP11B, ATP13A2, ATP1A1, ATP1B3, ATP2A2, ATP5F1A, ATP5F1B, ATP5MC1, ATP5MC2, ATP5MC3, ATP5ME, ATP5MG, ATP5MJ, ATP5PD, ATP5PF, ATP6AP1, ATP6AP1-DT, ATP6AP2, ATP6V0A1, ATP6V0A2, ATP6V0B, ATP6V1C1, ATP6V1D,
ATP6V1E1, ATP6V1E2, ATP6V1G2, ATP6V1G2-DDX39B, ATP7B, ATP8A1, ATP8B1, ATPAF1, ATPAF2, ATR, ATRN, ATRX, ATXN10, ATXN1L, ATXN2L, ATXN7L3, AUNIP, AURKAIP1, AURKB, AVPI1, AVPR2, AXDND1, AXIN2, AZIN1, AZIN2,
B2M, B3GALT5, B3GALT9, B3GAT3, B3GNT3, B4GALNT1, B4GALT4, B4GAT1, B4GAT1-DT, B9D1, BABAM1, BACE1, BAG6, BAHD1, BAIAP3, BARX2, BATF3, BAX, BAZ1B, BAZ2A, BBOF1, BBS1, BBS10, BBS12, BBS4,
BBS7, BBS7-DT, BBX, BCAR3, BCAS3, BCAT2, BCCIP, BCDIN3D-AS1, BCKDHA, BCKDK, BCL2, BCL2L1, BCL2L11, BCL2L13, BCL2L15, BCL7A, BCL7C, BCL9, BCS1L, BDP1, BECN1, BIN1, BIN3, BIRC3, BIRC5,
BIRC6, BIVM, BLM, BLOC1S2, BLOC1S4, BLOC1S5, BLOC1S5-TXNDC5, BLOC1S6, BLZF1, BMAL1, BMF, BMP2K, BMP4, BMP6, BMPR1A, BMS1, BMS1P4, BMS1P4-AGAP5, BNIP2, BNIP3L, BOD1, BOD1L1, BOLA3-DT, BORA, BORCS5,
BORCS7, BORCS8, BPGM, BPHL, BPNT1, BRAP, BRCA1, BRD2, BRD8, BRF1, BRF2, BRI3, BRI3BP, BRIP1, BRMS1, BRMS1L, BRPF1, BSCL2, BSDC1, BTAF1, BTBD1, BTBD10, BTBD6, BTBD9, BTD,
BTF3, BTG1, BTN2A1, BTN2A2, BTN2A3P, BTN3A1, BTN3A2, BTN3A3, BUB1B, BUB3, BUD13-DT, BUD23, BX284668.6, BZW2, C10orf143, C10orf88, C10orf95-AS1, C11orf68, C12orf43, C12orf60, C12orf75, C12orf76, C14orf93, C15orf61, C17orf75,
C19orf25, C19orf44, C19orf47, C19orf48P, C1D, C1orf105, C1orf122, C1orf21, C1orf21-DT, C1orf216, C1orf220, C1orf35, C1orf53, C1orf56, C1QTNF1, C20orf96, C21orf91, C22orf23, C22orf39, C2CD2, C2CD2L, C2orf15, C2orf68, C3orf38, C3orf52,
C4orf33, C5orf24, C5orf52, C5orf63, C6orf141, C6orf47, C6orf89, C7orf25, C7orf57, C8G, C8orf44, C8orf76, C8orf82, C9orf43, C9orf72, C9orf85, CA11, CA12, CA5BP1, CAAP1, CABIN1, CACNA1G, CACNB3, CACNB4, CACTIN,
CACUL1, CADM4, CAGE1, CALCOCO1, CALR, CALR3, CALU, CAMK2N2, CAMLG, CAMSAP2, CAMTA1, CAND1, CANT1, CANX, CAP1P2, CAPG, CAPN7, CAPN8, CAPNS1, CAPRIN2, CAPS2, CAPZA2, CARD19, CARD8, CARHSP1,
CARHSP1-DT, CARMIL2, CARS2, CASP9, CAST, CASTOR3P, CASZ1, CATIP-AS1, CATSPER2P1, CATSPERD, CBFB, CBLL1, CBLL1-AS1, CBLN3, CBR3-AS1, CBR4, CBX1, CBX4, CBY1, CCAR1, CCAR2, CCDC102B, CCDC107, CCDC110, CCDC112,
CCDC12, CCDC121, CCDC134, CCDC138, CCDC142, CCDC146, CCDC148, CCDC15, CCDC150, CCDC157, CCDC159, CCDC162P, CCDC171, CCDC174, CCDC184, CCDC191, CCDC192, CCDC28A, CCDC28A-AS1, CCDC30, CCDC34, CCDC40, CCDC51, CCDC57, CCDC59,
CCDC61, CCDC7, CCDC71, CCDC71L, CCDC77, CCDC78, CCDC86, CCDC87, CCDC88A, CCDC91, CCDC92, CCHCR1, CCM2, CCN1, CCN2, CCNB1IP1, CCND2, CCND3, CCNF, CCNI, CCNJL, CCNK, CCNL1, CCNL2, CCNT1,
CCS, CCT2, CCT6B, CCT7, CD101-AS1, CD109, CD109-AS1, CD24, CD274, CD2BP2, CD320, CD47, CD55, CD68, CD70, CD72, CD99, CDA, CDADC1, CDC123, CDC14B, CDC20, CDC20-DT, CDC23, CDC25C,
CDC26, CDC34, CDC37L1-DT, CDC40, CDC42, CDC42EP4, CDC42SE1, CDC45, CDC50A, CDC6, CDC7, CDCA3, CDCA4, CDCA5, CDCA7L, CDCA8, CDH3, CDHR3, CDIN1, CDIPT, CDIPTOSP, CDK1, CDK10, CDK11A, CDK11B,
CDK12, CDK13, CDK18, CDK19, CDK20, CDK2AP2, CDK5RAP1, CDK5RAP2, CDK5RAP3, CDK7, CDKL1, CDKL3, CDKL5, CDKN2A, CDKN2C, CDKN3, CDON, CDPF1, CDR2, CDR2-DT, CDT1, CDYL, CDYL-AS1, CEBPG, CEBPZ,
CELF6, CELSR2, CEMP1, CENPA, CENPC, CENPF, CENPK, CENPM, CENPN, CENPO, CENPS, CENPS-CORT, CENPT, CENPU, CENPW, CEP104, CEP112, CEP128, CEP131, CEP164, CEP192, CEP41, CEP44, CEP55, CEP57,
CEP68, CEP78, CEP83, CEP83-DT, CEP85, CEP89, CEPT1, CERS6, CES2, CETN2, CETN3-AS1, CFAP184, CFAP20, CFAP20DC, CFAP210, CFAP221, CFAP298, CFAP298-TCP10L, CFAP36, CFAP410, CFAP43, CFAP53, CFAP57, CFAP58, CFAP58-DT,
CFAP61, CFAP65-AS1, CFAP68, CFAP69, CFAP70, CFAP96, CFDP1, CFTR, CGGBP1, CGREF1, CGRRF1, CHAC1, CHAF1A, CHCHD10, CHCHD3, CHCHD6, CHCT1, CHD1, CHD2, CHD4, CHD6, CHD8, CHD9, CHGB, CHKB,
CHKB-CPT1B, CHLSN, CHM, CHMP2A, CHMP3, CHMP4A, CHMP4B, CHMP7, CHN1, CHORDC1, CHP1, CHPF, CHPF2, CHRAC1, CHRNA4, CHRNA7, CHST12, CHST7, CHSY1, CHSY3, CHTF18, CHTF8, CHURC1, CHURC1-FNTB, CIAO1,
CIAO2B, CIB2, CIBAR1, CIBAR1-DT, CIC, CIDECP1, CIRBP, CISD2, CISD3, CIT, CIZ1, CKAP2, CKAP2-DT, CKAP2L, CKAP5, CKB, CKMT2-AS1, CLASRP, CLCF1, CLCN3, CLDN1, CLDN12, CLDN16, CLEC16A, CLEC4OP,
CLIC1, CLIP1, CLIP2, CLK1, CLK3, CLN3, CLN5, CLN8, CLN8-AS1, CLNK, CLP1, CLPB, CLPP, CLPTM1, CLPTM1L, CLPX, CLRN3, CLSPN, CLTA, CLUH, CLUHP3, CMAHP, CMBL, CMC2, CMTM4,
CMTM8, CNBD2, CNDP2, CNGA4, CNIH1, CNNM2, CNNM3, CNNM4, CNOT1, CNOT10, CNOT4, CNOT6L, CNOT7, CNPY4, CNST, CNTRL, CNTROB, COA6, COA6-AS1, COG2, COG3, COG4, COG5, COG8, COIL,
COL17A1, COL6A4P1, COLCA1, COMMD2, COMMD3, COMMD3-BMI1, COMMD5, COMMD6, COMMD8, COMMD9, COPA, COPG1, COPG2, COPS3, COPS7A, COPS7B, COPS8, COPS8-DT, COPZ1, COQ10A, COQ3, COQ4, COQ5, COQ6, COQ7,
COQ7-DT, COQ8A, COQ8B, CORO2A, CORO7, CORO7-PAM16, COTL1, COX10, COX10-DT, COX14, COX16, COX17, COX19, COX6A1, COX6B1, COX7A2L, COX7C, COXFA4, COXFA4L3, CPAMD8, CPD, CPEB4, CPOX, CPSF2, CPSF3,
CPSF6, CPSF7, CPVL, CR2, CRACDL, CRAMP1, CRAT, CRBN, CREB1, CREB3L3, CREBRF, CREG1, CRELD2, CRNKL1, CROCCP2, CROT, CRTAP, CRTC1, CRTC3-AS1, CRYBA2, CRYBG2, CSAD, CSF1, CSGALNACT1, CSNK1A1,
CSNK1D, CSNK1E, CSNK1G1, CSNK1G2, CSNK1G3, CSRNP2, CSTF2T, CSTF3, CSTF3-DT, CSTPP1, CTCF, CTDNEP1, CTDSP1, CTDSPL, CTH, CTNNA1, CTNNB1, CTNNBIP1, CTNNBL1, CTPS1, CTR9, CTSA, CTSB, CTSC, CTSH,
CTSV, CTU1, CTU2, CUL2, CUL3, CUL4A, CUL5, CWC15, CWC22, CWC25, CWF19L1, CXCL2, CXCR4, CXXC1, CYB561D2, CYB5A, CYB5B, CYB5D2, CYB5R5, CYBC1, CYC1, CYCS, CYFIP1, CYLD, CYP1A1,
CYP26B1, CYP2R1, CYP2U1, CYP4F12, CYREN, CYRIB, CYTH1, CYTH2, CYTH3, CYTIP, CZIB, CZIB-DT, DAAM1, DAB1, DAGLA, DALRD3, DANT2, DAPK3, DARS1-AS1, DAZAP1, DAZAP2, DBNL, DBP, DBR1, DBT,
DCAF11, DCAF12, DCAF13, DCAF15, DCAF17, DCAF4, DCAF7, DCAKD, DCBLD2, DCDC1, DCK, DCLRE1C, DCP1A, DCP2, DCTN3, DCTN4, DCTN5, DCTPP1, DCUN1D3, DCUN1D4, DCUN1D5, DCXR, DCXR-DT, DDB2, DDIT4-AS1,
DDR1, DDX1, DDX11, DDX11-AS1, DDX18, DDX19A, DDX19A-DT, DDX19B, DDX24, DDX27, DDX31, DDX39A, DDX46, DDX52, DDX55, DDX59, DECR1, DEDD2, DELE1, DENND1C, DENND3, DENND4A, DENND4C, DENND5B-AS1, DENND6B,
DERL1, DERL3, DESI2, DET1, DFFB, DGAT1, DGAT2, DGAT2-DT, DGCR2, DGCR8, DGKH, DGKZ, DHDDS, DHDH, DHFR2, DHODH, DHPS, DHRS1, DHRS4-AS1, DHRS7, DHRS7B, DHTKD1, DHX16, DHX34, DHX35,
DHX40, DHX57, DIABLO, DIAPH1, DIAPH1-AS1, DIAPH3, DIO3OS, DIP2A, DIPK1A, DIS3, DISP3, DKC1, DKKL1, DLAT, DLD, DLG1, DLG1-AS1, DLGAP4, DLGAP5, DLK2, DLL4, DLX1, DLX6, DMAC2, DMAC2L,
DMAP1, DMRT2, DMTF1, DMTF1-AS1, DMWD, DMXL1, DMXL2, DNAAF10, DNAAF11, DNAAF19, DNAAF3, DNAAF4, DNAAF4-CCPG1, DNAAF5, DNAAF6, DNAH2, DNAH6, DNAH7, DNAI3, DNAI7, DNAJA3, DNAJA4, DNAJA4-DT, DNAJB1, DNAJB11,
DNAJB4, DNAJB5, DNAJB5-DT, DNAJB6, DNAJC1, DNAJC10, DNAJC13, DNAJC14, DNAJC16, DNAJC18, DNAJC19, DNAJC2, DNAJC24, DNAJC25, DNAJC25-GNG10, DNAJC27, DNAJC27-AS1, DNAJC28, DNAJC3, DNAJC3-DT, DNAJC30, DNAJC5, DNAJC7, DNASE1, DNM1,
DNM1L, DNM2, DNMT1, DNTTIP2, DOC2A, DOCK7, DOCK7-DT, DOHH, DOK1, DOK4, DOLK, DOLPP1, DOP1B, DPAGT1, DPCD, DPF1, DPF2, DPH1, DPH2, DPH3, DPH5, DPH5-DT, DPH7, DPM1, DPM2,
DPM3, DPP3, DPP8, DPP9, DPY19L4, DPYSL2, DPYSL3, DR1, DRAM2, DRAP1, DRC10, DRC3, DRC4, DRG2, DSE, DSN1, DSTYK, DTD1, DTL, DTWD2, DTX3L, DTX4, DUS1L, DUS4L, DUSP1,
DUSP19, DUSP4, DUSP6, DUSP7, DUSP8, DVL1, DXO, DYNC1I2, DYNC1LI2, DYNC2I1, DYNC2LI1, DYNLL1, DYNLRB2, DYRK1A, DYRK2, DYRK3, E2F1, E2F2, E2F5, E2F8, E4F1, EAF1, EAF2, EBAG9, EBF1,
EBF3, EBLN3P, EBNA1BP2, EBP, ECE1, ECHDC1, ECHDC2, ECI1, ECT2, EDC3, EDC4, EDEM3, EDF1, EDRF1, EDRF1-DT, EEA1, EEF1AKMT2, EEF1E1, EEF1G, EEIG1, EEPD1, EFCAB13, EFCAB14, EFCAB5, EFCAB6,
EFCAB6-DT, EFHB, EFHC1, EFHD1, EFL1, EFTUD2, EGLN2, EGR4, EHBP1, EHD1, EHD4, EHHADH, EHMT1, EI24, EID2B, EIF1AY, EIF1B, EIF2AK4, EIF2B1, EIF2B2, EIF2B3, EIF2B5, EIF2D, EIF2S1, EIF2S3,
EIF3D, EIF3E, EIF3F, EIF3G, EIF3H, EIF3I, EIF3K, EIF4E2, EIF4EBP2, EIF4ENIF1, EIF4G1, EIF4G2, EIF4H, EIF5B, EIPR1, ELAC2, ELAVL1, ELF2, ELFN1-AS1, ELMO2, ELMOD3, ELOA, ELOC, ELOF1, ELOVL5,
ELP1, ELP2, ELP3, ELP5, ELP6, EMC1-AS1, EMC10, EMC2, EME2, EMG1, EMG1-1, EMILIN2, EML2, EMX1, ENC1, ENDOV, ENO1, ENO1-AS1, ENO2, ENOX2, ENPP3, ENPP5, ENSA, ENSG00000064489, ENSG00000100101,
ENSG00000111780, ENSG00000120709, ENSG00000124593, ENSG00000130703, ENSG00000139323, ENSG00000141979, ENSG00000145979, ENSG00000146147, ENSG00000158169, ENSG00000158747, ENSG00000159239, ENSG00000164053, ENSG00000166272, ENSG00000167774, ENSG00000168852, ENSG00000174840, ENSG00000176700, ENSG00000176933, ENSG00000178882, ENSG00000181135, ENSG00000182057, ENSG00000182912, ENSG00000184220, ENSG00000185168, ENSG00000186301,
ENSG00000186448, ENSG00000186854, ENSG00000187534, ENSG00000188002, ENSG00000188185, ENSG00000188223, ENSG00000188365, ENSG00000196096, ENSG00000196605, ENSG00000197099, ENSG00000197912, ENSG00000203546, ENSG00000203761, ENSG00000203804, ENSG00000204060, ENSG00000204422, ENSG00000205361, ENSG00000205534, ENSG00000206145, ENSG00000206828, ENSG00000213160, ENSG00000213594, ENSG00000213888, ENSG00000213904, ENSG00000214106,
ENSG00000214347, ENSG00000214439, ENSG00000214999, ENSG00000215154, ENSG00000215447, ENSG00000215478, ENSG00000215838, ENSG00000216331, ENSG00000216775, ENSG00000217094, ENSG00000219993, ENSG00000223473, ENSG00000223508, ENSG00000223546, ENSG00000223635, ENSG00000223725, ENSG00000223734, ENSG00000223745, ENSG00000224032, ENSG00000224086, ENSG00000224093, ENSG00000224157, ENSG00000224311, ENSG00000224358, ENSG00000224441,
ENSG00000224505, ENSG00000224616, ENSG00000224786, ENSG00000225407, ENSG00000225521, ENSG00000225760, ENSG00000225969, ENSG00000226819, ENSG00000226856, ENSG00000226864, ENSG00000227036, ENSG00000227110, ENSG00000227262, ENSG00000227540, ENSG00000227543, ENSG00000227671, ENSG00000227775, ENSG00000227799, ENSG00000228274, ENSG00000228293, ENSG00000228327, ENSG00000228624, ENSG00000228737, ENSG00000228782, ENSG00000228903,
ENSG00000229539, ENSG00000229582, ENSG00000230185, ENSG00000230337, ENSG00000230530, ENSG00000230641, ENSG00000230658, ENSG00000231294, ENSG00000231304, ENSG00000231802, ENSG00000232504, ENSG00000232874, ENSG00000233170, ENSG00000233396, ENSG00000233509, ENSG00000233639, ENSG00000233806, ENSG00000234076, ENSG00000234350, ENSG00000234509, ENSG00000234690, ENSG00000234771, ENSG00000235058, ENSG00000235084, ENSG00000235354,
ENSG00000235790, ENSG00000235910, ENSG00000235944, ENSG00000236200, ENSG00000236269, ENSG00000236519, ENSG00000236643, ENSG00000237021, ENSG00000237054, ENSG00000237276, ENSG00000237301, ENSG00000237436, ENSG00000239523, ENSG00000239969, ENSG00000240875, ENSG00000241456, ENSG00000242073, ENSG00000242242, ENSG00000243024, ENSG00000243832, ENSG00000244036, ENSG00000244541, ENSG00000244560, ENSG00000244573, ENSG00000244619,
ENSG00000245322, ENSG00000245552, ENSG00000245694, ENSG00000245750, ENSG00000245904, ENSG00000245910, ENSG00000245958, ENSG00000246250, ENSG00000246263, ENSG00000246877, ENSG00000247199, ENSG00000247324, ENSG00000248101, ENSG00000249141, ENSG00000249240, ENSG00000249262, ENSG00000249494, ENSG00000249773, ENSG00000249898, ENSG00000250299, ENSG00000250508, ENSG00000250522, ENSG00000250634, ENSG00000250644, ENSG00000250770,
ENSG00000251131, ENSG00000251161, ENSG00000251209, ENSG00000251298, ENSG00000251445, ENSG00000251535, ENSG00000253013, ENSG00000253320, ENSG00000253390, ENSG00000253552, ENSG00000253603, ENSG00000253618, ENSG00000253669, ENSG00000253695, ENSG00000253917, ENSG00000254027, ENSG00000254791, ENSG00000254854, ENSG00000254929, ENSG00000255045, ENSG00000255104, ENSG00000255139, ENSG00000255254, ENSG00000255292, ENSG00000255339,
ENSG00000255508, ENSG00000255517, ENSG00000255552, ENSG00000255823, ENSG00000255835, ENSG00000256028, ENSG00000256407, ENSG00000256514, ENSG00000256566, ENSG00000256591, ENSG00000256632, ENSG00000256646, ENSG00000256861, ENSG00000256966, ENSG00000256982, ENSG00000257252, ENSG00000257379, ENSG00000257800, ENSG00000258017, ENSG00000258101, ENSG00000258256, ENSG00000258285, ENSG00000258404, ENSG00000258457, ENSG00000258465,
ENSG00000258474, ENSG00000258539, ENSG00000258674, ENSG00000258704, ENSG00000258728, ENSG00000258957, ENSG00000259066, ENSG00000259115, ENSG00000259132, ENSG00000259242, ENSG00000259251, ENSG00000259316, ENSG00000259347, ENSG00000259380, ENSG00000259826, ENSG00000259827, ENSG00000259867, ENSG00000259943, ENSG00000260101, ENSG00000260170, ENSG00000260233, ENSG00000260352, ENSG00000260475, ENSG00000260493, ENSG00000260519,
ENSG00000260537, ENSG00000260735, ENSG00000260778, ENSG00000260924, ENSG00000260927, ENSG00000261002, ENSG00000261029, ENSG00000261067, ENSG00000261071, ENSG00000261130, ENSG00000261242, ENSG00000261431, ENSG00000261514, ENSG00000261717, ENSG00000261832, ENSG00000261884, ENSG00000261886, ENSG00000262352, ENSG00000262583, ENSG00000262587, ENSG00000262633, ENSG00000262728, ENSG00000262879, ENSG00000263212, ENSG00000263293,
ENSG00000263307, ENSG00000263809, ENSG00000263884, ENSG00000264187, ENSG00000264538, ENSG00000264545, ENSG00000264920, ENSG00000265342, ENSG00000265818, ENSG00000266929, ENSG00000266969, ENSG00000267001, ENSG00000267002, ENSG00000267059, ENSG00000267179, ENSG00000267228, ENSG00000267265, ENSG00000267282, ENSG00000267334, ENSG00000267395, ENSG00000267446, ENSG00000267530, ENSG00000267676, ENSG00000267852, ENSG00000268061,
ENSG00000268400, ENSG00000268750, ENSG00000268790, ENSG00000268889, ENSG00000269038, ENSG00000269307, ENSG00000269646, ENSG00000269755, ENSG00000269859, ENSG00000269921, ENSG00000269961, ENSG00000270024, ENSG00000270269, ENSG00000270316, ENSG00000270562, ENSG00000271002, ENSG00000271040, ENSG00000271361, ENSG00000271380, ENSG00000271538, ENSG00000271784, ENSG00000271853, ENSG00000271855, ENSG00000271857, ENSG00000271888,
ENSG00000271991, ENSG00000272104, ENSG00000272145, ENSG00000272146, ENSG00000272172, ENSG00000272277, ENSG00000272438, ENSG00000272525, ENSG00000272556, ENSG00000272617, ENSG00000272645, ENSG00000272662, ENSG00000272693, ENSG00000272721, ENSG00000272752, ENSG00000272772, ENSG00000272869, ENSG00000272888, ENSG00000272931, ENSG00000273004, ENSG00000273025, ENSG00000273129, ENSG00000273184, ENSG00000273217, ENSG00000273249,
ENSG00000273297, ENSG00000273299, ENSG00000273340, ENSG00000273432, ENSG00000273654, ENSG00000273674, ENSG00000274259, ENSG00000274430, ENSG00000274605, ENSG00000276302, ENSG00000276418, ENSG00000276784, ENSG00000277460, ENSG00000277602, ENSG00000277922, ENSG00000279048, ENSG00000279259, ENSG00000279283, ENSG00000279306, ENSG00000279446, ENSG00000279491, ENSG00000279584, ENSG00000279613, ENSG00000279660, ENSG00000279708,
ENSG00000279753, ENSG00000279799, ENSG00000279809, ENSG00000279861, ENSG00000279865, ENSG00000279901, ENSG00000279962, ENSG00000279988, ENSG00000280129, ENSG00000280132, ENSG00000280186, ENSG00000280367, ENSG00000280426, ENSG00000280440, ENSG00000280530, ENSG00000280607, ENSG00000280671, ENSG00000280734, ENSG00000281010, ENSG00000282827, ENSG00000282836, ENSG00000282996, ENSG00000283142, ENSG00000283208, ENSG00000283590,
ENSG00000283635, ENTPD1-AS1, ENTPD3-AS1, ENTPD4, ENTPD7, ENTR1, EOLA1, EOLA1-DT, EP400P1, EPAS1, EPB41, EPB41L4A, EPB41L4B, EPB41L5, EPC2, EPCAM, EPDR1, EPHB4, EPM2A-DT, EPM2AIP1, EPN1, EPOR, EPS15-AS1, EPS15L1, EPS8,
ERAL1, ERAP1, ERAP2, ERBB2, ERBIN, ERCC1, ERCC2, ERCC4, ERCC6L, ERGIC1, ERH, ERI2, ERI3, ERICH1, ERICH6, ERICH6-AS1, ERMP1, ERVK3-1, ESCO2, ESD, ESPL1, ESR2, ESRRA, ESS2, ETFBKMT,
ETFRF1, ETHE1, ETNK1, ETNK1-DT, ETV1, ETV4, ETV6, EVA1A-AS, EVI5L, EVX1-AS, EWSR1, EXD1, EXD2, EXO1, EXOC2, EXOC4, EXOC8, EXOG, EXOSC2, EXOSC3, EXOSC5, EXOSC6, EXOSC7, EXOSC8, EXOSC9,
EXPH5, EXTL3, EYA3, EZH2, EZR-AS1, F11R, F12, F2R, F3, FAABTP, FAAP20, FAAP24, FABP5P3, FADS2, FAF1, FAHD2A, FAM107B, FAM110A, FAM111A, FAM111A-DT, FAM111B, FAM114A2, FAM117A, FAM120AOS, FAM120C,
FAM124A, FAM131A, FAM133B, FAM13A, FAM156A, FAM161B, FAM168A, FAM169A, FAM169BP, FAM174C, FAM184A, FAM185A, FAM187A, FAM222A, FAM222B, FAM227A, FAM228B, FAM234A, FAM241B, FAM3C, FAM43A, FAM47E, FAM76A, FAM76B, FAM81A,
FAM86B1, FAM86EP, FAM86KP, FAM89A, FAM91A1, FANCA, FANCD2, FANCI, FAR1, FAR2-AS1, FARP1, FARSA, FASTKD2, FASTKD3, FASTKD4, FASTKD5, FAU, FBH1, FBLIM1, FBRS, FBXL12, FBXL13, FBXL14, FBXL2, FBXL8,
FBXL9P, FBXO16, FBXO21, FBXO22, FBXO24, FBXO27, FBXO28, FBXO30, FBXO31, FBXO38, FBXO45, FBXO48, FBXO5, FBXO7, FBXO8, FBXW11, FBXW2, FBXW5, FBXW7, FBXW8, FCF1, FCHO1, FCSK, FDFT1, FDXACB1,
FECH, FEM1A, FER, FERMT1, FEZ2, FEZF1, FEZF1-AS1, FFAR4, FGD4, FGD5-AS1, FGD6, FGF18, FGF9, FGFR2, FGFR4, FGFRL1, FHIP1B, FHIT, FICD, FIRRM, FIZ1, FKBP14, FKBP15, FKBP3, FKBP5,
FKBPL, FLAD1, FLCN, FMN1, FMNL2, FMNL3, FN3K, FNBP4, FNDC11, FNIP1, FNTA, FNTB, FO704657.1, FOS, FOSB, FOSL2, FOXA1, FOXD1, FOXJ1, FOXN2, FOXN3, FOXO3, FOXP1, FOXP2, FOXQ1,
FOXRED1, FPGS, FRA10AC1, FRAT1, FRAT2, FRG1HP, FRMD3, FRMD4B, FRMD5, FRMD6, FRS2, FRS3, FRYL, FSAF1, FSIP1, FTCDNL1, FTH1, FTO, FTSJ3, FTX, FUBP1, FUNDC1, FUOM, FUS, FUT2,
FUZ, FXR2, FXYD3, FXYD5, FYCO1, FYN, FYTTD1, FZD2, FZD4, FZD6, FZD8, FZD9, FZR1, G2E3, G3BP1, G3BP2, GAB2, GABARAPL1, GABPA, GADD45B, GAK, GAL3ST1, GALNT11, GALNT12, GALNT18,
GALT, GAPVD1, GAR1, GAR1-DT, GARIN5A, GARNL3, GAS2L3, GAS5, GATAD2A, GATB, GATC, GATM, GBA1, GBA1LP, GBA2, GBF1, GBX1, GCA, GCAT, GCC1, GCC2, GCH1, GCLC, GDA, GDAP1,
GDF11, GDF15, GDF9, GDI2, GDPD1, GDPD5, GEMIN2, GEMIN7, GEMIN8, GET3, GET4, GFER, GFI1B, GFM1, GFM2, GFPT1, GGA2, GGCT, GGCTP1, GGCX, GGPS1, GHDC, GHET1, GID4, GID8,
GIN1, GINS1, GINS4, GIPC1, GIPC2, GIRGL, GIT1, GIT2, GJC3, GK, GLB1L, GLCCI1, GLCE, GLE1, GLIPR1L2, GLMN, GLMP, GLO1, GLOD4, GLRX2, GLRX3, GLRX5, GLT8D1, GLT8D2, GLTC1,
GLTP, GLUD1, GLUD1P2, GLUD1P3, GLUL, GLYCTK, GLYR1, GMEB2, GMNN, GMPR2, GNA12, GNAI1, GNAI2, GNAI3, GNAL, GNB1L, GNG12, GNG12-AS1, GNL2, GNPAT, GNPDA1, GNPTAB, GNS, GOLGA1, GOLGA2,
GOLGA3, GOLGA5, GOLGA7, GOLM2, GOLPH3L, GOLT1B, GON4L, GON7, GOPC, GORASP1, GOSR1, GOSR2, GPAA1, GPALPP1, GPAM, GPATCH2, GPATCH2L, GPBP1L1, GPC1, GPCPD1, GPD1L, GPD2, GPHRA, GPN1, GPN2,
GPNMB, GPR108, GPR137C, GPR162, GPR199P, GPR37, GPRC5C, GPT2, GPX1, GPX2, GPX4, GRAMD1C, GRB14, GRB2, GRIK4, GRIPAP1, GRK6, GRN, GRPEL1, GRPEL2, GSDMD, GSK3B, GSK3B-DT, GSKIP, GSPT1,
GSR, GSS, GSTO1, GSTO2, GSTZ1, GTF2A1, GTF2A2, GTF2B, GTF2F1, GTF2F2, GTF2H3, GTF2H4, GTF2IP12, GTF2IRD1P1, GTF3C1, GTF3C3, GTF3C5, GTF3C6, GTPBP1, GTPBP3, GTPBP4, GTSE1, GTSE1-DT, GUCD1, GUCY2C,
GUF1, GUK1, GUSB, GUSBP11, GVQW3, GXYLT1, GYS1, H1-10, H1-9P, H2AC11, H2AC12, H2AC15, H2AC17, H2AC4, H2AC8, H2AZ1, H2AZ2, H2AZ2-DT, H2BC11, H2BC12, H2BC15, H2BC17, H2BC5, H2BC8, H3C1,
H3C11, H3C12, H3C4, H3C6, H4C1, H4C11, H4C8, H6PD, HABP4, HACD2, HACD3, HACL1, HACL2, HAGHL, HAPSTR1, HARBI1, HAS3, HASPIN, HAUS5, HAUS5-DT, HAUS7, HAVCR2, HAX1, HBP1, HCCS,
HCCS-DT, HCFC1R1, HCFC2, HCP5, HDAC1, HDAC2, HDAC4, HDAC4-AS1, HDAC5, HDAC6, HDAC8, HDDC2, HDGF, HDGFL2, HDHD3, HDLBP, HECTD2, HECTD4, HEG1, HELB, HELQ, HEMK2, HERC4, HERC5, HERC6,
HERPUD2, HERPUD2-AS1, HES1, HES4, HESX1, HEXIM1, HEXIM2, HGH1, HHAT, HHEX, HIBADH, HIBCH, HIC1, HIF1AN, HIGD2B, HILPDA, HILPDA-AS1, HINFP, HINT2, HIPK1, HIPK1-AS1, HIRA, HIST1H3C, HJURP, HK1,
HLA-B, HLA-DPB1, HLA-DRA, HLA-E, HLA-F-AS1, HLA-L, HLCS, HLTF, HM13, HM13-AS1, HMBOX1, HMCES, HMGA1, HMGA2, HMGB1, HMGB3P22, HMGCL, HMGCR, HMGCS1, HMGN5, HMGXB3, HMGXB4, HMOX1, HMOX2, HNF1A,
HNF1A-AS1, HNF4A, HNRNPAB, HNRNPC, HNRNPK, HNRNPL, HNRNPLL, HNRNPUL1, HNRNPUL2, HNRNPUL2-BSCL2, HOMER2, HOMEZ, HOOK1, HOXA-AS3, HOXA10-AS, HOXA10-HOXA9, HOXA13, HOXA4, HOXA7, HOXC-AS2, HOXD8, HP1BP3, HPF1, HPS4, HPSE,
HRCT1, HROB, HS3ST1, HS3ST3B1, HSD11B1L, HSD11B2, HSD17B10, HSD17B11, HSD17B2, HSD17B4, HSD17B6, HSD17B7P2, HSF2, HSP90AA1, HSP90AB1, HSP90B1, HSPA1B, HSPA2, HSPA2-AS1, HSPA4, HSPA5, HSPA5-DT, HSPB6, HSPBP1, HSPE1,
HSPE1-MOB4, HSPG2, HSPH1, HTT, HTT-AS, HUS1, HYAL2, HYCC1, HYCC2, HYI, HYKK, HYPK, IBTK, ICAM2, ICAM3, ICAM5, ICMT, ID1, ID3, IDH1, IDH3B, IDI1, IDS, IER2, IER3,
IER3IP1, IER5, IER5L, IFI27L1, IFIH1, IFNAR1, IFRD1, IFRD2, IFT122, IFT140, IFT22, IFT25, IFT27, IFT38, IFT43, IFT46, IFT52, IFT54, IFT70A, IFT70B, IFT74, IFT88, IFTAP, IGF2R, IGFBP6,
IGFLR1, IGHMBP2, IK, IKBKB, IKBKB-DT, IKZF4, IKZF5, IL10RA, IL12A, IL23A, IL4I1, IL5RA, IL6ST, IL6ST-DT, ILDR2, ILF2, ILRUN, IMPA1, IMPA2, IMPACT, INAVA, INCA1, INCENP, INF2, ING1,
ING2, ING3, ING4, ING5, INHA, INKA2, INO80B, INO80B-WBP1, INPP5B, INPP5F, INPP5J, INPPL1, INSR, INTS1, INTS14, INTS2, INTS3, INTS4, INTS6, INTS6-AS1, INTS7, INTS9, INVS, IPO11, IPO13,
IQCB1, IQCC, IQCH-AS1, IQUB, IRAG1-AS1, IRAK1BP1, IRAK4, IREB2, IRF1, IRF2BP1, IRF2BP2, IRF2BPL, IRF8, IRGQ, IRS2, IRX3, ISCA2, ISG15, ISG20L2, ISL1, ISL1-DT, ISOC2, IST1, ISY1, ISY1-RAB43,
ITGA2, ITGA3, ITGA9-AS1, ITGAE, ITGB1BP1, ITGB5, ITK, ITPKB, ITSN2, IVD, JAK3, JARID2, JARID2-AS1, JKAMP, JMJD1C, JMJD4, JMJD8, JMY, JOSD1, JOSD2, JPT1, JPT2, JPX, JUND, JUP,
KANK1, KANK3, KANSL1, KANSL1L, KANSL2, KANSL3, KANTR, KAT14, KAT5, KAT6A, KAT6B, KAT8, KATNA1, KATNB1, KATNBL1, KBTBD2, KBTBD4, KBTBD6, KBTBD6-DT, KBTBD7, KBTBD8, KCNAB2, KCNC3, KCNIP2, KCNJ5,
KCNK1, KCNK10, KCNK6, KCNMB4, KCNQ1OT1, KCTD10, KCTD14, KCTD15, KCTD16, KCTD2, KCTD21, KCTD3, KCTD5, KCTD7, KDF1, KDM1B, KDM4A, KDM4B, KDM4C, KDM4D, KDM5A, KDM5B, KDM5C, KDM6A, KDM7A,
KDSR-DT, KEAP1, KHDC4, KHDRBS1, KHNYN, KIAA0319, KIAA0319L, KIAA0586, KIAA0753, KIAA1191, KIAA1586, KIAA1958, KIAA2013, KICS2, KIF11, KIF13B, KIF14, KIF16B, KIF18A, KIF18B, KIF1B, KIF1C, KIF20A, KIF22, KIF23,
KIF23-AS1, KIF2C, KIF3A, KIF3B, KIFBP, KIFC1, KIZ, KLC4, KLF11, KLF13, KLF2-DT, KLF4, KLF5, KLF6, KLF7, KLHDC1, KLHDC10, KLHDC3, KLHDC4, KLHDC8B, KLHDC9, KLHL22, KLHL27, KLHL28, KLHL35,
KLHL7, KLHL8, KMT2C, KMT5A, KMT5B, KMT5C, KNSTRN, KPNA3, KPNA4, KPNB1, KPNB1-DT, KPTN, KRABD4, KRABD5, KRAS, KRIT1, KRT7, KRT7-AS, KRTAP5-AS1, KRTCAP2, KTI12, KTN1, KYAT1, L2HGDH, L3HYPDH
